Compounds and their targets, Probes & Drugs
Organism: Homo sapiens
Each line gives the genes, then the name.

TAOK1 (biochemical pActivity 7.3); TAOK3 (biochemical pActivity 7.3); TAOK2 (biochemical pActivity 5.89) -> SW083688
TAOK1 (inhibitor; biochemical pActivity 5.9) -> GSK1379882A
TAOK2 (biochemical pActivity 5.96) -> WAY-299185
TAOK2 (biochemical pActivity 5.96) -> WAY-310586-A
TAOK2 (biochemical pActivity 5.96) -> PD218074
TAOK2 (inhibitor; biochemical pActivity 7.82); TAOK1 (inhibitor; biochemical pActivity 7.96) -> TAO Kinase inhibitor 1
TAPT1 (biochemical pActivity 6.34) -> FLS-359
TARBP2 (biochemical pActivity 8.32; cellular pActivity 9.18) -> CIB-L43
TARDBP (biochemical pActivity 4.05) -> rTRD01
TARDBP (biochemical pActivity 4.7); ACHE (inhibitor); PTGS2 (inhibitor) -> lipoic acid
TARDBP (biochemical pActivity 4.7); AKR1B1 (biochemical pActivity 4.07); KMT2A (biochemical pActivity 4.05) -> Thioctamide
TAS1R1 (biochemical pActivity 4.4); TAS1R3 (biochemical pActivity 4.4) -> PD039553
TAS1R1 (biochemical pActivity 5.35); TAS1R3 (biochemical pActivity 5.35); TAS1R2 (cellular pActivity 5.35) -> PD216726
TAS1R1 (biochemical pActivity 5.36); TAS1R3 (biochemical pActivity 5.36); TAS1R2 (cellular pActivity 5.36) -> PD217856
TAS1R1 (biochemical pActivity 5.44); TAS1R3 (biochemical pActivity 5.44); TAS1R2 (cellular pActivity 5.44) -> PD218856
TAS1R1 (biochemical pActivity 5.47); TAS1R3 (biochemical pActivity 5.47); TAS1R2 (cellular pActivity 5.47) -> PD241632
TAS1R1 (biochemical pActivity 5.55); TAS1R3 (biochemical pActivity 5.55); TAS1R2 (cellular pActivity 5.55) -> PD216809
TAS1R1 (biochemical pActivity 5.62); TAS1R3 (biochemical pActivity 5.62); TAS1R2 (cellular pActivity 5.62) -> WAY-389469
TAS1R1 (biochemical pActivity 5.63); TAS1R3 (biochemical pActivity 5.63); TAS1R2 (cellular pActivity 5.63) -> PD217893
TAS1R1 (biochemical pActivity 5.81); TAS1R3 (biochemical pActivity 5.81); TAS1R2 (cellular pActivity 5.81) -> PD217169
TAS1R1 (biochemical pActivity 5.82; cellular pActivity 6.21); TAS1R3 (biochemical pActivity 5.82; cellular pActivity 6.21) -> PD217038
TAS1R1 (biochemical pActivity 5.97); TAS1R3 (biochemical pActivity 5.97); TAS1R2 (cellular pActivity 5.97) -> PD217401
TAS1R1 (biochemical pActivity 6.03; cellular pActivity 6.03); TAS1R3 (biochemical pActivity 6.03; cellular pActivity 6.03) -> PD129115
TAS1R1 (biochemical pActivity 6.27; cellular pActivity 6.27); TAS1R3 (biochemical pActivity 6.27; cellular pActivity 6.27) -> PD241283
TAS1R3 (allosteric modulator; biochemical pActivity 4.19); TAS1R2 (cellular pActivity 4.64); TAS1R1 (cellular pActivity 6.57) -> Lactisole
TAS2R1 (agonist; biochemical pActivity 6.7); TAS2R40 (agonist; biochemical pActivity 7.4) -> cohumulone
TAS2R10 (agonist; biochemical pActivity 5.2); IGF2BP1 (biochemical pActivity 6.55) -> Cucurbitacin B
TAS2R14 (agonist; biochemical pActivity 4.19); FTL (biochemical pActivity 4.5); POLB (biochemical pActivity 4.0) -> HOMOERIODICTYOL
TAS2R14 (agonist; biochemical pActivity 4.49); CASP3 (activator) -> TRIBUTYRIN
TAS2R14 (agonist; biochemical pActivity 5.04) -> SANTONIN
TAS2R14 (agonist; biochemical pActivity 5.89) -> Lupulone
TAS2R14 (antagonist) -> LF22
TAS2R14 (biochemical pActivity 4.82) -> PD241273
TAS2R14 (biochemical pActivity 6.41); CXCR3 (cellular pActivity 5.53) -> PD218543
TAS2R14 (cellular pActivity 4.4); TAS2R8 (antagonist; biochemical pActivity 7.7; cellular pActivity 7.7) -> S6821
TAS2R16 (agonist) -> SALICIN
TAS2R16 (agonist) -> AMYGDALIN(D)
TAS2R16 (agonist) -> p-Nitrophenyl β-D-Mannopyranoside
TAS2R16 (agonist; cellular pActivity 6.64) -> PHENYL-B-D-GLUCOPYRANOSIDE
TAS2R31 (cellular pActivity 5.6) -> PD051474
